Set: cuprous ion binding
Species: Homo sapiens
Database: Harmonizome dataset GO Molecular Function Annotations 2025
Description: Interacting selectively and non-covalently with cuprous ion, copper(1+). (Gene Ontology, GO_1903136)
Link: http://amigo.geneontology.org/amigo/term/GO:1903136
Set type: molecular function
Association: gene-molecular function associations from curated gene annotations
Measurement: association by literature curation

Genes (9):
- ATOX1 (antioxidant 1 copper chaperone)
- ATP7A (ATPase copper transporting alpha)
- COX17 (cytochrome c oxidase copper chaperone COX17)
- MUC2 (mucin 2, oligomeric mucus/gel-forming)
- PARK7 (Parkinsonism associated deglycase)
- PRNP (prion protein (Kanno blood group))
- SNCA (synuclein alpha)
- SNCB (synuclein beta)
- SNCG (synuclein gamma)
